# Nephroblastoma_Renal Tissue_GSE2712

Organism: Homo sapiens
Source: Harmonizome dataset GEO Signatures of Differentially Expressed Genes for Diseases
Set type: disease perturbation
Association: gene-disease associations by differential expression of gene following disease perturbation
Measurement: gene expression by microarray

Increased expression (300):
TTF1, RPS19, POP4, SOBP, SUMO2, FPGS, B4GALT2, SCNM1, ARIH1, ATP2A2, HARS2, KCMF1, CIB1, EIF3H, LAPTM4B, NMB, DGUOK, SRP14, ESYT1, DRG2, CSNK1A1, RPS6, TEX10, RPL39, STAMBP,
ELP3, RPS27L, PTCD1, TUBA1A, TNIP2, GNAZ, EMG1, NDUFAB1, RPS23, ATP5PF, UNC5B, SND1, CITED1, UQCRH, LRPPRC, SUMO4, IKBKG, NXPH4, VPS33B, GRAMD4, HNRNPUL1, UBE2D2, RPS27, RBPJ, POLR2B,
PIGT, GFRA4, OSTM1, SFN, RAD51C, PRDX2, TNPO1, UTP18, PSMD14, RALGDS, JTB, ELAPOR1, CNPY2, GPBP1L1, KHDRBS1, PTGES3, PPP2R5D, RPAP1, PARL, ATP13A1, COMMD3, POP5, NFS1, HLA-F, PCCB,
SNRPE, TRAPPC2, UCHL1, SMARCA4, DNAJA1, MORF4L1, SKP1, NKAIN1, SLC4A1AP, RPS10, ACVR1, NDUFA8, PSMA6, NUDC, NFIL3, CHMP7, RPL19, NUP85, MORF4L2, SEC16A, VAV1, KIF1B, RPS3A, CASP3, MRPL34,
POLR1E, UFC1, DBF4B, RPL7A, SPG21, DLGAP1, CAMKK2, LONP1, TBC1D22A, EIF4G1, FAAP100, ABCF1, TPT1, NACA, USP5, ISG20L2, EIF2B3, WIPI2, HCLS1, RPL17, THOP1, OSBPL10, RPS15, BRMS1, ADAMTS2,
HDGFL3, RPS3, PCGF3, CSNK2A1, TMEM160, SLC71A2, BRD9, YY2, RPSAP20, ACTG1, RPS17, YTHDF2, SRSF9, PHF3, PHB2, CAND1, PIN4, GET3, YRDC, DNAH17, RPS20, MRPS30, MOB4, UCK2, CPSF4,
NKRF, CALCOCO2, ESS2, MAP2, TIMP1, PRMT2IP, THAP10, ZC3H13, PCGF2, SLC39A1, UBAP2L, LILRA2, IGKC, PTPRM, RPS21, TIPARP, ARID4A, KLHL27, CYFIP1, TIMM10, MTHFD2, RPL9, RPL23A, ABCF3, SOX2,
ECE1, PSMD4, ARAP1, ATF6, DDX27, SPRED2, IGFLR1, DGKE, CCT3, AP5S1, FEZ1, GRB2, RNF130, HSP90AA1, FZD7, UAP1, HMGB1, CDKN1A, CACYBP, RASGRP2, MBOAT7, NRBP1, LSM3, RNF40, TP53BP2,
TLE4, SURF1, UBFD1, KIF26B, LRRC49, DDX46, TIAL1, C1orf35, DDX24, SRRM1, ABCC10, FTH1, CLTA, QSOX1, SAV1, STK38L, PPP1R10, DOT1L, NOSIP, IDE, KLK10, EEF1A1, RPS16, BORCS6, XRCC6,
TBL2, PRIM2, TUBA3C, SLC35C1, NIF3L1, BUD23, RPS18, CHCHD2, GON4L, GRK6, EFL1, RPL6, SH2D2A, ADAR, HAX1, ZNF143, DIO2, ZZEF1, ADAMTS7, RBFOX2, CD300C, PNPLA2, EXTL3, SVIL, RPL28,
ABCD1, CLK2, MGAT2, ETV5, CBX1, HARS1, COL2A1, MX2, HERC2, OLA1, KDM5B, LAPTM5, DARS2, CCNT1, LSM5, ALKBH4, MOCS1, DNAH3, TUFM, RGS19, TAF7, KPNB1, PCDHA12, VGLL4, MYL6B,
ELK1, NAAA, ZNF43, ELOA, MYO7A, INTS11, TAF11, TWF2, ZBTB43, NAP1L1, KPLCE, BTBD1, ASIC1, PRKCSH, MPP3, FGL1, CCNG1, SEMA4C, IFFO1, FAM193A, RPL36, BMI1, COX10, SF3A3, UBE3A

Decreased expression (300):
HBZ, CA4, PODXL, LGI1, HBG2, AMBP, AGR2, S100P, SEPHS2, HSDL2, PDHA1, ALX1, COBLL1, PNN, STARD8, FAM149A, TRAM2, PTPRO, KNG1, IQCK, USP25, GSTM5, MTRR, AKAP11, COMT,
ANKS1A, GPRC5B, DESI2, QRSL1, CALB1, CRYBG1, SLC8A1, S100A14, PSMA2, NEDD4L, CYREN, FGFR4, FXYD3, GLS, DEFB1, LUC7L2, AFP, AMD1, HMGCS2, PREPL, CLDN10, XBP1, CALCOCO1, FZD4, SCAPER,
CSH1, UPK3A, PPM1F, DPP4, YTHDC1, RAB11FIP2, FBXO9, TUG1, AMIGO2, PALS1, TRAK1, ACTN4, KLHL35, MAP4, LGR4, NIP7, NCOA3, MKRN1, DAG1, S100PBP, PTPRD, HGD, EEF1AKMT3, SPATA2, MAGED2,
SCFD1, VGLL1, DDC, YAP1, WIPF2, FABP1, LAMB2, HMGN3, SHANK2, EMC2, ZNF266, GK, TOM1L1, PSEN1, PAK2, PGPEP1, SMO, DCUN1D4, HBA1, TYRO3, NEK3, PMS2P1, TMPRSS2, HBA2, LMBRD1,
ZNF419, ALG5, TRPM3, SNX5, ERBB4, TJP1, PLCL1, AKAP8, EIF5, NPHS1, MFN1, BRD2, DAAM2, GYPA, WWOX, RXRB, VDAC3, NFATC2IP, DPAGT1, AFTPH, TSEN2, CALCA, RFNG, KDR, LAMA5,
FEZ2, SYDE1, ACAA1, ALAS2, PPARG, L1CAM, EGFL6, TSPAN15, ERBB3, STX5, SEPTIN7, ADORA2A, TPPP3, ERCC5, ASAH1, APOM, PFKL, HIPK2, CDC50A, GALC, HHEX, OLFML2A, COA3, EZR, PDLIM2,
TFCP2L1, GSTK1, DDN, WDFY3, FECH, GTF2H5, HMGCS1, BCL2L1, SIN3B, SFPQ, ALB, GSTM3, ZDHHC7, RAPGEF3, EEIG1, SPTLC2, DET1, SLC16A5, ERLIN2, IQGAP1, FZR1, ALDH7A1, ANXA11, SPCS2, RAP2A,
MID1, CD248, SUCLG1, ACSS3, KYAT1, ITGA4, KIF15, DNAJA3, PCYT2, RAD17, DTYMK, DCP2, REPS2, RHOD, SGK2, PDIA6, DMXL1, IVD, ARRB1, PICALM, ACAD8, UPK1A, CES2, FERMT2, ELOVL1,
DHCR24, POLR3E, ZNF211, ITGA2, KRT8, MEF2A, KIRREL1, FHOD1, CALCRL, SMAD1, ACYP1, ETFDH, EXOC7, RELN, SERPINF2, CSHL1, MYL6, TBC1D9, PRPS2, INTS15, ELF5, PHACTR2, UBE2A, GSTM2, ATP7A,
MSMO1, BBS1, AIF1, REN, GATAD1, CAB39, GPD1, UXS1, PRR5, TPM4, PTGER1, BCAT1, KMT5B, PTGER3, ADAM12, PCBD1, DECR1, DHRS2, TOMM70, GYPB, POLG2, TERF1, RNF144A, PAFAH1B1, HIBCH,
SLC4A4, NUBPL, MCPH1, COL4A5, GAL3ST1, POLR2C, NPHS2, UPK1B, DHRS1, SUOX, CDC25B, PLEKHF2, HIF3A, TPST2, FXYD2, CC2D2B, ELMO3, TMEM115, SLC27A2, DGLUCY, DNPEP, PIEZO1, EDNRB, PLPP1, LIMK2,
PGRMC2, ADD1, PPIA, PEX3, BLCAP, KMO, PPP1R3C, DNAAF5, TGOLN2, SLC1A1, MLF1, MIOS, HPGD, RNF10, PTPN21, TM9SF3, CNOT4, HBBP1, AK2, NCAPG2, ZNF544, AACS, ATF4, WFS1, NME6

Study: GSE2712
Link: http://www.ncbi.nlm.nih.gov/geo/query/acc.cgi?acc=GSE2712
